Organism: Mus musculus
Source: Enrichr library MGI Mammalian Phenotype Level 4 2024
Set type: genes associated with a phenotype
Resource: http://www.informatics.jax.org/

Genes (15):
- Adam15 (ADAM metallopeptidase domain 15)
- Cacna1f (calcium channel, voltage-dependent, alpha 1F subunit)
- Cbs (cystathionine beta-synthase)
- Cerkl (ceramide kinase-like)
- Cx3cr1 (C-X3-C motif chemokine receptor 1)
- Dhdds (dehydrodolichyl diphosphate synthase)
- Ints15 (integrator complex subunit 15)
- Map3k1 (mitogen-activated protein kinase kinase kinase 1)
- Mfsd2a (MFSD2 lysolipid transporter A, lysophospholipid)
- Pcare (photoreceptor cilium actin regulator)
- Ppt1 (palmitoyl-protein thioesterase 1)
- Prph2 (peripherin 2)
- Pxdn (peroxidasin)
- Tspan12 (tetraspanin 12)
- Yap1 (yes-associated protein 1)

Set: Retina Gliosis MP:0009392
